Organism: Homo sapiens
Source: Enrichr library PFOCR Pathways 2023
Set type: genes read from a pathway figure of a published paper
Resource: https://pfocr.wikipathways.org/

Genes (11):
BMP6 IL6 HFE BMPR2 SMAD4 BMPER STAT3 TMPRSS6 TFR2 SMAD6 SMAD7

Set: PMC3775241 F3
Study: PMC3775241
